ST7 (Homo sapiens): relations recorded in MSigDB transcription factor motif sets

ST7 has its expression controlled by CUX1; GTF3A; LEF1; MAZ; RREB1; RXRA.